CASTOR2
Homo sapiens, miEAA, miRTarBase mature

microRNAs (162):
hsa-let-7a-5p hsa-let-7b-5p hsa-let-7c-5p hsa-let-7d-5p hsa-let-7e-5p hsa-let-7f-5p hsa-let-7g-5p hsa-let-7i-5p hsa-miR-100-3p hsa-miR-1180-3p hsa-miR-1226-5p hsa-miR-1233-3p hsa-miR-1236-3p hsa-miR-1249-5p hsa-miR-125a-3p hsa-miR-1266-5p hsa-miR-1271-5p hsa-miR-1275 hsa-miR-1303 hsa-miR-138-5p hsa-miR-182-5p hsa-miR-1827 hsa-miR-191-5p hsa-miR-204-3p hsa-miR-2117
hsa-miR-214-5p hsa-miR-2467-3p hsa-miR-28-5p hsa-miR-296-3p hsa-miR-3065-5p hsa-miR-3139 hsa-miR-3191-5p hsa-miR-326 hsa-miR-330-5p hsa-miR-34b-3p hsa-miR-3613-3p hsa-miR-3614-5p hsa-miR-3616-3p hsa-miR-3664-3p hsa-miR-3692-3p hsa-miR-371a-5p hsa-miR-371b-5p hsa-miR-372-5p hsa-miR-373-5p hsa-miR-376a-3p hsa-miR-376b-3p hsa-miR-377-5p hsa-miR-3907 hsa-miR-3929 hsa-miR-3976
hsa-miR-421 hsa-miR-4257 hsa-miR-4258 hsa-miR-4269 hsa-miR-4270 hsa-miR-431-3p hsa-miR-4421 hsa-miR-4441 hsa-miR-4443 hsa-miR-4447 hsa-miR-4458 hsa-miR-4471 hsa-miR-4472 hsa-miR-4478 hsa-miR-4487 hsa-miR-4497 hsa-miR-4500 hsa-miR-4518 hsa-miR-4523 hsa-miR-4525 hsa-miR-4537 hsa-miR-4642 hsa-miR-4645-5p hsa-miR-4646-5p hsa-miR-4649-3p
hsa-miR-4664-3p hsa-miR-4665-5p hsa-miR-4673 hsa-miR-4680-5p hsa-miR-4685-5p hsa-miR-4687-5p hsa-miR-4691-5p hsa-miR-4710 hsa-miR-4721 hsa-miR-4722-5p hsa-miR-4723-5p hsa-miR-4747-5p hsa-miR-4755-3p hsa-miR-4768-3p hsa-miR-4793-3p hsa-miR-485-5p hsa-miR-490-3p hsa-miR-5010-5p hsa-miR-505-3p hsa-miR-508-5p hsa-miR-5093 hsa-miR-518c-5p hsa-miR-5196-5p hsa-miR-548q hsa-miR-5584-5p
hsa-miR-5698 hsa-miR-5699-3p hsa-miR-580-5p hsa-miR-6077 hsa-miR-6086 hsa-miR-616-5p hsa-miR-625-5p hsa-miR-6500-3p hsa-miR-6512-3p hsa-miR-6515-5p hsa-miR-665 hsa-miR-6715b-5p hsa-miR-6720-5p hsa-miR-6730-5p hsa-miR-6731-5p hsa-miR-6732-5p hsa-miR-6734-5p hsa-miR-6749-3p hsa-miR-6750-5p hsa-miR-6754-5p hsa-miR-6758-5p hsa-miR-676-5p hsa-miR-6760-5p hsa-miR-6764-3p hsa-miR-6784-5p
hsa-miR-6792-3p hsa-miR-6797-5p hsa-miR-6799-5p hsa-miR-6804-5p hsa-miR-6808-5p hsa-miR-6822-5p hsa-miR-6824-3p hsa-miR-6825-5p hsa-miR-6828-5p hsa-miR-6834-5p hsa-miR-6837-5p hsa-miR-6840-5p hsa-miR-6849-3p hsa-miR-6856-5p hsa-miR-6866-5p hsa-miR-6870-5p hsa-miR-6873-5p hsa-miR-6884-5p hsa-miR-6893-5p hsa-miR-708-5p hsa-miR-7111-5p hsa-miR-7113-5p hsa-miR-7158-5p hsa-miR-7159-5p hsa-miR-7160-3p
hsa-miR-7160-5p hsa-miR-766-3p hsa-miR-7703 hsa-miR-7851-3p hsa-miR-8059 hsa-miR-8085 hsa-miR-877-3p hsa-miR-877-5p hsa-miR-940 hsa-miR-9500 hsa-miR-96-5p hsa-miR-98-5p
